FKRP (Homo sapiens): relations recorded in curated interaction databases

FKRP interacts with ABHD14A (BioGRID) [PMID 33961781]; ASGR2 (IntAct/BioGRID) [PMID 26186194, 28514442, 33961781]; B3GNT2 (IntAct/BioGRID) [PMID 28514442]; B4GAT1 (IntAct/BioGRID) [PMID 28514442, 33961781]; CCL3 (BioGRID) [PMID 33961781]; CD1B (IntAct/BioGRID) [PMID 26186194, 28514442, 33961781]; CSGALNACT2 (IntAct/BioGRID) [PMID 28514442, 33961781]; ELANE (BioGRID) [PMID 33961781]; FAM234A (BioGRID) [PMID 33961781]; FKTN (IntAct) [PMID 29477842]; GPM6A (IntAct/BioGRID) [PMID 28514442]; HAUS7 (IntAct/BioGRID) [PMID 26186194, 28514442, 33961781]; HLA-DPA1 (IntAct/BioGRID) [PMID 26186194, 28514442, 33961781]; KDSR (BioGRID) [PMID 33961781]; LHFPL4 (IntAct/BioGRID) [PMID 28514442]; LMBR1L (BioGRID) [PMID 31073040]; MPPE1 (IntAct/BioGRID) [PMID 28514442, 33961781]; NIPAL1 (BioGRID) [PMID 33961781]; PPIC (BioGRID) [PMID 33961781]; PRKN (BioGRID) [PMID 35509820]; RHOT2 (IntAct/BioGRID) [PMID 28514442, 33961781]; RXYLT1 (IntAct) [PMID 29477842]; SAAL1 (BioGRID) [PMID 33961781]; SEC62 (BioGRID) [PMID 33961781]; SIDT2 (BioGRID) [PMID 33961781].
FKRP interacts with SLC39A4 (IntAct/BioGRID) [PMID 26186194, 28514442, 33961781]; SLC39A9 (IntAct/BioGRID) [PMID 28514442, 33961781]; SLC7A1 (IntAct/BioGRID) [PMID 28514442, 33961781]; SLC7A14 (BioGRID) [PMID 33961781]; SLC9A6 (IntAct/BioGRID) [PMID 28514442, 33961781]; STAT6 (BioGRID) [PMID 33961781]; SYNE4 (IntAct/BioGRID) [PMID 26186194, 28514442, 33961781]; TGOLN2 (BioGRID) [PMID 35696571]; TMEM59 (BioGRID) [PMID 33961781]; TRIM25 (BioGRID) [PMID 29117863]; TTYH1 (BioGRID) [PMID 33961781]; VNN2 (IntAct/BioGRID) [PMID 28514442, 33961781].
FKRP is in a complex with FKTN (IntAct) [PMID 14681455, 29477842]; RXYLT1 (IntAct) [PMID 14681455, 29477842].